Imatinib Inhibition of BCR-ABL
Mus musculus, SMPDB, Enrichment Map gene sets

Identifier: SMP0031694
Note: members projected from human orthologs

Genes (19):
Mtor, Slc22a1, Crkl, Trp53, Abcb1a, Skp2, Grb2, Jak2, Bcl2l1, Sos1, Gab2, Pik3r1, Cbl, Stat5a, Bad, Myc, Mdm2, Cdkn1b, Crk
